microRNA set: cytoplasmic microtubule organization (GO:0031122)
Species: Mus musculus
Database: miEAA, GO Annotations indirect mature

microRNAs (52):
- mmu-miR-10a-5p
- mmu-miR-10b-5p
- mmu-miR-1192
- mmu-miR-124-3p
- mmu-miR-133a-3p
- mmu-miR-136-5p
- mmu-miR-143-5p
- mmu-miR-155-5p
- mmu-miR-15a-5p
- mmu-miR-17-5p
- mmu-miR-181a-5p
- mmu-miR-1896
- mmu-miR-19b-3p
- mmu-miR-223-3p
- mmu-miR-26a-5p
- mmu-miR-297a-5p
- mmu-miR-297b-3p
- mmu-miR-301b-3p
- mmu-miR-3064-5p
- mmu-miR-3067-5p
- mmu-miR-3085-3p
- mmu-miR-3087-3p
- mmu-miR-30e-5p
- mmu-miR-31-5p
- mmu-miR-3113-5p
- mmu-miR-324-3p
- mmu-miR-329-3p
- mmu-miR-340-5p
- mmu-miR-342-3p
- mmu-miR-3470a
- mmu-miR-34b-5p
- mmu-miR-362-3p
- mmu-miR-377-3p
- mmu-miR-425-5p
- mmu-miR-466a-3p
- mmu-miR-466d-3p
- mmu-miR-466e-3p
- mmu-miR-466f-3p
- mmu-miR-466i-3p
- mmu-miR-466l-3p
- mmu-miR-466m-3p
- mmu-miR-466n-3p
- mmu-miR-466o-3p
- mmu-miR-467g
- mmu-miR-495-3p
- mmu-miR-5098
- mmu-miR-5123
- mmu-miR-541-5p
- mmu-miR-582-5p
- mmu-miR-669m-3p
- mmu-miR-7b-5p
- mmu-miR-9-5p
